# H2AZ1 (H2A.Z variant histone 1) (part 6 of 7)

Organism: Homo sapiens
Source: GTRD 20.06
Method: at least one ChIP-seq meta-cluster of the factor in the promoter, -1000 to +100 bp from the transcription start site

Bound genes, continued:
HOXA9, TRMT5, EPB41L2, ABCB4, TMEM178A, TP53I3, CDCA4, KRTAP2-3, PPT2, ENSG00000258325, PPFIA2-AS2, RPL14, ENSG00000234279, EBAG9, TONSL, TMEM205, AL161756.1, EFR3B, HNRNPLL, GNG12-AS1, ENSG00000231566, TMEM38A, NCEH1, RPL23P8, CDC20B,
SMARCD1, DDX19A, AP006621.1, ENSG00000232118, METTL3, ENSG00000218730, MRPL52, AL138760.1, ENSG00000205433, RNF111, LOC105375743, SLC44A3-AS1, LOC105370921, LOC124900204, RSPH4A, PI4K2A, PUM1, MYL9, TRNAU1AP, BBS5, SLC25A3, NADSYN1, ENSG00000248334, TMEM245, MSH6,
HOXA6, ENSG00000233225, XTBD1, GAL, GSTA6P, UPK2, ORMDL1, SLC12A1, GSDMA, ENSG00000282381, INTS10, CENPO, CXCR2, NFATC1, ENSG00000258011, ARMC3, LINC01234, HDAC9, ZFAT, PALM3, KCNJ2, ENSG00000213108, Z97653.1, RNF141, GNG5,
AHI1-DT, YOD1, COTL1, RC3H1, AC133794.1, PRR14L, ZBTB10, EIF5A, DNAJC21, ENSG00000258568, TARBP2, SUSD1, YIF1B, ENSG00000188002, ATP8B1, ENSG00000258556, FBXO17, RNF13, LGI3, HERC3, AC008667.4, RNASEK-C17orf49, ELOVL3, RNU6-503P, HPS4,
MELTF, TTC39CP1, ENSG00000225880, MIR1246, DPM1, MRPL35P1, RPL13AP21, IFNL2, CLCN3, ABI3BP, SFRP2, DNTTIP1, IL20RA, PNMA6F, ENSG00000249209, WWC2-AS2, CYP1B1, CXCL12, MYO6, TMT1A, PSMG1, AP000781.1, KDM3B, SVBP, AP000347.2,
FHIP1A-DT, CDC42SE2, RNU2-6P, BARX2, AC090527.3, ARID5B, H3C6, FHIT, SNORD114-27, ENSG00000238842, EXD3, ENSG00000267486, PER3, STIM1-AS1, TMCO2, CHRNA9, RYR1, SCAMP2, MPP1, LINC01252, LYNX1, SCRN2, ENSG00000252011, GSK3B-DT, TMIGD3,
NFKBIZ, TSR1, ENSG00000260614, PDK1, ENSG00000203321, HEATR5A, AC010735.1, ATOH1, ATXN1, TPM3P9, ENSG00000280571, LOC101927468, TMEM26, SLC25A53, AC116035.1, MIR4311, ENSG00000213032, SLC50A1, CHAC1, SLC35A1, LOC102724849, ITGAE, ORC5, FBXO3, THEMIS,
ENSG00000212541, CDR2-DT, MXI1, ENSG00000234509, GPI, LCOR, DDX10, ENSG00000187653, TMCC1, KLHDC1, MCUR1, KPNA2, TRA2A, CASC3, LMBR1L, ENSG00000272192, LENG8, MIR4449, MTMR9, YWHAEP3, ZBTB46, EPB42, PLEKHA2, ENSG00000283590, PATL1,
ZNF562, CLDN23, YPEL5, RAB30-DT, OVOL1, BTF3P14, VMA22, RNU6-250P, F10, AC243829.1, WASHC3, AC005614.1, SRD5A1, HAO2-IT1, BMP8A, NOP2, S100A2, ENSG00000242326, PSMC6, AC079336.1, TAFA4, COA6, LINC00543, DENND3-AS1, CHCHD2,
SLC15A1, KHDC4, ENSG00000259115, RPL23AP62, DGUOK, DNAH12, ENSG00000234259, ENSG00000244668, KRT18P65, OGDH, SBDSP1, MISP, PPP1R10, LINC01010, PEX11B, DIS3L-AS1, LINC01703, ENSG00000275772, RN7SKP197, DPP8, HPGD, LURAP1L, ENSG00000249764, CARM1, UFD1,
LOC101929718, ZNF702P, ZNF691, LMNA, MORC3, MPDU1, ENSG00000259060, PIGP, MGAT4B, CDC5L, ENSG00000148362, ENSG00000280331, AP005264.1, PPP4R3B, CCDC92B, TMEM222, ERBB3, ENSG00000229560, ENSG00000272647, TRMO, CDC42BPB, LENG8-AS1, CKS1B, ENSG00000249141, SPACA7,
RAB6B, LOC124900275, LOC105378482, FBXO27, SAP18, BLMH, CCDC83, LINC01849, OXTR, ENSG00000251261, MGRN1, PCLO, HCCS-DT, SAC3D1, ARMCX5, AL669970.2, CENPW, AP003467.1, RRM2, LINC01707, MESP1, GLYATL1, NEK11, PBX2, ENSG00000265257,
MRPS21P8, SSH1, MT-RNR2, ZNF775, C14orf132, AL358876.2, PRRC2C, ENSG00000256632, ARRDC4, STX11, MICOS13, HCCS, PPARA, SELENOP, TCF7L1, MRPL13, P3H1, ZNF649, CETN3, IMPA1, S100A14, EGR1, RCAN2, NGFR, CDK5RAP2,
SLC2A1, NSDHL, CD34, CCSAP, JHY, RNA5S17, GLUD1P2, METRN, LYRM2, TTC27, WWP2, SLC4A4, AL161668.1, PLEKHG2, SLC35B2, SLC7A6OS, ENSG00000261029, SNAP91, ANKRA2, NDUFAF8, ENSG00000258300, ST13, OTULIN-DT, FPGT, EIF2D,
RNU7-156P, GOT1-DT, COL11A1, SEMA6A-AS2, AC008080.3, AL356441.1, NECAB2, SOFU1, SRSF8, LRP8, AC051619.7, HTR3A, LAMTOR2, AC112220.2, TDRD12, PBX4, CNIH4, CLUHP3, ENSG00000250646, UBE2C, ERH, ENSG00000259687, ORC3, HELB, ENSG00000196741,
AC092279.1, MBIP, LINC02097, AFF3, NENF, PEDS1-UBE2V1, MIAT, ENSG00000261071, FAM186A, COX4I1, PPP2R3B, MCM2, GNA15, YIPF5, FAM88B, NACC2, ZNF830, RNU4-1, B3GAT3, ZFAND2B, HIF1AN, NNT, ENSG00000279140, RALBP1, SULT2B1,
FABP5P3, H1-4, CD2AP, YEATS4, KIN, VASH1, JPH1, TMEM116, AC009163.7, TNFRSF10A-DT, ANK2, TRIT1, KRT27, ENSG00000259609, MRPL16, EPS8L1, ADAMTS9, GPR39, RDH12, CFAP95-DT, DPP9, RIOX1, AFG3L1P, PCDHB1, PDAP1,
RASL11A, EXOC8, SH2D2A, IQCF2, LINC02135, RNU6-1207P, ATOX1, LINC00662, UBR5, INO80B-WBP1, SBF2, GPR87, CLSTN1, ZNF44, RLIM, PELO, ENSG00000257488, AFF1, ARHGEF10, MTURN, ENSG00000239445, FOXO4, USH1G, CPNE8, RFX5,
TMEM253, PEX16, FAM66C, MSTO1, STX1B, DCPS, ACBD4, MIR100HG, KRTAP10-1, LY6G5C, ENSG00000255236, ENSG00000249981, SYN3, ENSG00000213228, ZNF526, KRT18, SYN1, ENSG00000256030, CLECL1P, AC021818.1, RHBDD1, HTR1B, ENSG00000246560, LINC01350, ENSG00000260519,
ENSG00000256984, KCNIP2-AS1, SEMA3D, PPP2R2D, ADGRF5, AC009309.1, GOSR1, LINC02395, OMA1, LONRF3, ANAPC1, AL359710.1, ENSG00000250566, SCN2A, SRCIN1, ZBTB39, ENSG00000254854, BIN3, AKAP2, CHRNA2, TRRAP, ENSG00000228364, ADORA1, SIKE1, UCK2,
SURF6, ABI1, PLPP1, CARHSP1-DT, RPL35A, ENSG00000270412, IFI35, ZNF48, ENSG00000279601, LINC02523, PDE4C, LINC01140, GPR108, PHTF2, METTL27, RFXANK, CSNK1G3, BOD1, LOC107984643, LACTB2, RPN1, CDC45, SFPQ, IQCF3, PLEKHM1,
ENSG00000259265, SPPL2A, KIF14, PYY, EBPL, ENSG00000234477, AC097372.2, ENSG00000254305, TMEM50B, PRECSIT, PRELID1, ZZEF1, ENSG00000238755, ENSG00000156273, RCVRN, PTBP2, EDEM3, UBQLN2, ENSG00000235645, RNU6-517P, NIP7, MINDY2-DT, RAB28, COX20, BDKRB1,
KPTN, RBMX, ACVR1C, ARPC4, AC132872.1, ENSG00000233313, SP2, PSMB4, CCDC33-AS1, SYT17, OSBPL3, ZNF304, ENSG00000248275, AC009403.2, UBE2J2, C11orf98, HAUS5-DT, PCOLCE2, ENSG00000260274, DKK2, ENSG00000228323, MYOM2, VILL, AC114488.3, PNRC1,
GUCY1B2, ENSG00000261242, GOT2, ZNF200, CDH15, TSSC4, ENSG00000253553, AC010735.2, ENSG00000226912, AC112229.2, LAMB3, RALGPS1, RNU1-33P, TAF6, DCLK2, RN7SKP44, RAB15, ZNF16, INTS6L-AS1, ATP4A, SYNE1, RBBP9, PHF2, RSAD2, ANKRD40CL,
KRTAP16-1, ZNF664, TEAD2, CERK, SNX7, PGRMC2, SPSB1, LOC124900325, SMIM14-DT, IL34, SLC35A5, ADAP2, USP22, OSBPL1A, COL1A2, GVQW3, TFAP4, ENSG00000164393, ATF7IP, LRRC42, GGH, MIR130A, PDXP, AC084809.1, ASTILCS,
PRUNE2, LRRC8C, UBAC1, MIR17HG, PPP1R7, CFAP69P1, RN7SL521P, TAF7, FAM178B, SRP14, GATA4, MEF2A, SLC30A5, FUZ, SFXN3, ENSG00000279942, ENSG00000260572, WDR93, MBP, TRBV20OR9-2, OR51B5, NDRG1, SLC1A3, CINP, PIN1,
RBFOX2, AQP6, KRTAP5-14P, AC027644.3, PAK1, MRPL57, PACC1, TNPO2, AC015802.4, KIF21B, ENSG00000177822, CTDSP1, SLC66A1, ADPRS, GPD2, FOXL1, OCEL1, ECPAS, CECR2, AC092941.2, AP003472.2, DHRS2, HOXA10, CEP83-DT, ELF3,
FOS, ENSG00000224851, SLC25A16, TMEM106A, KLF10, SLC25A11, FBLIM1, ENSG00000214439, ZNF268, KLF5, RNU6-409P, RPL18AP16, SMC6, FN1, ASPHD2, TVP23C, EAF1, RPL7AP19, AC019197.1, MT-ND6, ENSG00000262728, HDIP1, MEF2C-AS2, BBS7, SLK,
PSD2, TUBA1B, RNU6-612P, PREP, PLXNA2, NFIX, ZNF584, FCGR2A, MAP2K3, ABCB8, RNPC3, MRGPRF-AS1, TTC9C, LOC100289470, FAM110C, ENSG00000223485, SEC63P2, BBOF1, ENSG00000259953, CACNA2D1-AS1, TRIM16L, DPYSL2, TSPAN6, ARHGAP22, PROCA1,
ENSG00000223935, SPTBN1, CCN2, AC022201.2, ZSCAN20, GTF2B, CDC23, PSME3IP1, AZGP1, AC004052.1, ZFAS1, CNTN1, AC022613.2, ENSG00000268991, TICAM1, AC090587.2, AC087664.1, ENSG00000249264, LRP11, MT-TM, RSRC1, KRT18P13, TRCR1, PIK3C3, ARIH1,
TGFA, SIPA1L1-AS1, ENSG00000253618, PXN-AS1, SKAP2, ENSG00000271707, KAT6A, ARFGAP1, CD300LG, VPS13C, NKIRAS2, PHF3, ENSG00000262302, ZBTB44-DT, WDFY3-AS2, CTSB, TMEM51, RNU6-246P, HIF1A-AS3, DDX23, LRPPRC, RMI1, TTC29, LINC00484, AL590867.1,
AKNAD1, SPICE1, PGM5P2, ENSG00000259215, HAGH, MIR4300HG, ZKSCAN3, NUDT12, RIPOR1, ITGA9, ARL15, ENSG00000257345, LRRFIP1, DNAJC11, KAT2A, ADSL, PACRG, MAFA, UBAC2-AS1, RNU1-8P, DENND3, ENSG00000260328, TTBK2, KLHL25, GCNT3,
PTER, UQCC2, AC104506.1, ENSG00000257433, EPIC1, CFAP97D1, NRGN, ZMPSTE24, ADHFE1, ENTPD8, SP1, AL357127.1, ATP6AP1-DT, ENSG00000238165, APMAP, RMRP, UNC119B, CDC37L1-DT, EIF4E, SCGB1D5P, AC079834.2, TTC34, TAGLN, SNHG28, MRPS26,
SUSD6, RPS4X, BRINP3-DT, ZNF280A, GPR153, ATG16L1, RNU7-161P, ZNF14, ENSG00000267475, DXO, ILRUN, ENSG00000243295, TRAF5, ASB4, MEF2D, ENPP2, PRKD3-DT, AC012313.9, IL31RA, ENSG00000225803, DPY19L2, ENSG00000238042, PEX3, NBPF1, AGR3,
RN7SKP241, BLOC1S1, IGSF9B, MICALL1, ABHD6, LARP1BP2, MIR3689D2, USP43, EIF3B, LINC01483, SNORA3C, ENSG00000256966, ENSG00000228711, NUTM2A-AS1, GGCT, ENSG00000271302, SLC30A4, C5AR1, LINC02420, ENSG00000277013, PSMF1, PBX1, TMEM18, MYO1E, ITGA2B,
THOC3, TRAPPC4, AP000350.5, RPL35AP37, LINC01630, BMS1P4, PCED1B-AS1, UBL4A, EEIG1, BPTF, EYA2-AS1, DOCK7, AC009061.1, ENSG00000257998, LDLRAD1, USP37, TRMT10C, DHDH, MPZ, HAUS1, GLA, RN7SL26P, MOCS1, RNA5SP272, ENSG00000268784,
Z83839.2, SLC25A22, MRPL1, ENSG00000177738, LINC03052, BUB3, CREBRF, RNU7-27P, IFRD1, ATXN3, SUGT1P4-STRA6LP-CCDC180, ENSG00000257545, ENSG00000234571, SCAMP5, RPL7P3, TANK, AL390066.1, IL5RA, LINC02653, TMEM185A, SLITRK6, RPS6P8, MTHFD2L, KCNH6, A2M-AS1,
INTS2, NREP, QTRT2, LANCL2, AAMDC, RPL26, CORO1A, ENSG00000279708, MIPEP, AC004817.3, PLXNB3, CRYM, ENSG00000255960, ERN1, ENSG00000250264, MSRB2, CXCR4, SHANK2, PKIB, FMO4, DLAT, CENPC, C2orf92, HOTAIRM1, ARHGDIA,
JAKMIP3, TMEM42, ENSG00000165121, DIS3L2, ATP6V1F, LINC01270, TOMM22P6, TSEN15, MPHOSPH8, DSCC1, RPL8P3, ENSG00000255533, HPGDS, GAA, SDCBP, FRY, CLPB, ENSG00000265313, LOC101927572, POF1B, PPP2R1A, ENSG00000251521, LRRC2-AS1, PEX14, SRP72P1,
ENSG00000273433, AC018653.3, ENSG00000233854, ENSG00000268595, ATP5MK, GCGR, AL161729.1, MAMDC2-AS1, INTS8, FAM162A, SEC22C, SCYL3, TUBA3FP, ARHGEF4, STOML3, PURG, CYB5D1, SEPTIN4, IFT57, DEPDC5, SYDE2, GOLM2, ZNF219, AC025887.1, EZR,
XIAP, NAMPT, SACK1F, CIAO2B, AGTPBP1, CCSER2, RNU2-52P, AHSA2P, VPREB3, PNO1, ANKRD13B, HTATIP2, RNU6-682P, AC020551.1, AC110285.6, RNF182, ENSG00000280671, TBC1D20, PRPF38A, ENSG00000254027, FAM107A, CRYBA2, DDX31, C17orf114, AC099681.2,
CNP, NOD1, CSTF3-DT, FNTB, NFKBIB, RNU1-5P, TMA7B, XRN1, F12, TIGD7, CORO7, ADGRG6, LINC00867, GADL1, GCLC, CPSF6, ADAM33, SURF1, LINC01124, ENSG00000269107, DENND1A, CCDC3, CACNG8, RNU6-89P, QSOX2,
SAXO5, SH3BP5L, CARNS1, ZNF267, RNA5SP241, AC022098.4, CDKN2C, AC006299.1, TTC39A, SOD2, SYDE1, FSTL4, AC009320.1, NASP, AL136301.1, IGFBP3, IRS1, SLC19A2, C4orf36, ENSG00000250938, ATP6V0A1, LYPD5, MICAL2, ENSG00000197912, ENSG00000253971,
ENSG00000239523, ULK2, RANBP3-DT, ENSG00000242440, DHX37, ENSG00000230021, ENSG00000253633, KANSL1, ASH1L, ENSG00000213159, MAGEF1, ELAPOR2, ENSG00000256982, ENSG00000231728, KCTD18, KCTD3, RPL23, GLTC1, ABCC3, EML5, STK38L, RAB25, FAM114A2, ENSG00000283151, STIM1,
MTNAP1P1, IRF2, THBS4-AS1, DLK2, LOC124903931, PTGER2, TIRAP-AS1, AC005225.2, LINC02681, ENSG00000277427, SERPINE1, MAGOH, ENSG00000269961, AC007610.2, TRERF1, ACVRL1, TMEM213, ME1, PLAA, ZNF839, BRF1, GRID1, MIR4736, SAFB, MPHOSPH9,
MANF, TEX22, CEP19, RPL7L1P8, ENSG00000196301, KRTAP4-16, AC027682.6, ENSG00000176933, LIPT1, NLRP7, RNU6-289P, NAA60, COA3, ENSG00000253723, WDR55, HEPACAM2, TMEM11, CENPN, SLC16A9, MRGBP, CIB2, MCOLN2, CSGALNACT1, ARMC5, CYLD,
GFAP, CCNF, BNC2, MPZL1, ENSG00000220347, MALSU1, NEK4, HAUS6, PWWP2A, PCGF3, TCEANC, ENSG00000215296, PHKA1, ABCA6, FBXO46, RAPGEF3, ENSG00000258048, DOCK1, KCTD21, ZNF76, DDHD1, STON2, PPP2R1B, GPR176-DT, SIX3,
PLA2G4C, PRSS27, BZW2, EFHC1, MMP16, TOE1, LOC105370781, ENSG00000230061, ENSG00000278513, AC010336.3, WDR46, CEP85, GPR173, MSRA, FAM204A, ENSG00000271991, UBE2Q2P1, CTBP1-DT, TM7SF2, FXYD2, CNDP2, MIR4456, AC007375.3, RN7SL832P, GRPR,
POFUT2, NEK6, SEPHS1, CX3CR1, ENSG00000223734, HCN3, REXO1, ENSG00000226652, AP000892.1, POLD3, TRGV9, TET1, MIR34AHG, HEY1, MCU, ENSG00000266202, WDR87, NFKBIE, APOBEC3D, VHRT, DISP2, NINJ2, PLAAT3, RNA5SP164, NOL8,
ZC3H7A, MKNK2, TNFRSF10C, ARMC10, PODXL, ZNF417, RAB26, TLCD5, GULP1, ENSG00000227243, ENSG00000254762, MLXIPL, ADRA2C, ENSG00000279539, TMA16, NUP37, ARHGEF26-AS1, DENND5A, ENSG00000268186, KYAT3, NDUFAB1, CIAO1, ASAP1, CSRNP2, LTN1,
CDYL-AS1, SNORD114-6, ENSG00000235289, SLC5A2, AC134772.1, CTBP1, ENSG00000228459, PRELP, ENSG00000247199, SWT1, DCPH1, AC008764.6, TCERG1, ENSG00000228702, ENSG00000256237, AC008438.2, POT1, RNASEL, SNRPD2, CFAP161, ENSG00000234121, FRS2, LMO4, PLB1, STT3B,
XDH, MEX3C, PWWP3B, SPRED3, HAVCR2, LAMTOR3, C1orf116, ENSG00000175841, C20orf203, SREK1IP1, ORAI1, ENSG00000279305, ENSG00000228782, KMT2D, CLDND1, RAD51D, ENSG00000226427, PDZD8, SHMT2, AC104640.1, PHAX, STAT6, PSMC5, PCBP4, ENSG00000278962,
TNFRSF10D, SSH3, SLC25A21, GEMIN6, RGS19, ANKS3, THOC2, ABCA9-AS1, UQCR10, AC092468.1, ENSG00000275163, TUBA4A, ENSG00000258657, H2AZ1, EBF1, MPI, HECA, AC019131.1, ARL8B, TMEM144, SBDS, ENSG00000280046, GDAP1, CXCL11, LINC01465,
SLC52A2, SLC10A2, ZNF525, ZBTB7B, ENSG00000224263, CEP112, SAMD4B, LINC02614, CYBC1, PRPF39, PLEKHA4, ENSG00000233292, LOC124903629, GPR19, USP35, SLC7A2-IT1, ENSG00000250053, RNU6-219P, SLC9D1, THAP2, ENSG00000267744, GBX1, AC138393.3, ABCC11, SLC23A1,
AC008780.1, IQGAP2, EXD2, RNU6-1039P, AC015813.4, INO80C, DENND1C, KIF3C, AOX1, POLR3B, TRIM37, LINC02446, VPS33B, DYNC2I2, LINC01907, LOC284788, ATP8A1, LINC00393, NRP2, H2BC14, CSNK1G2, AL355472.2, BMS1, NDUFC2, BLTP1,
FAM133GP, TLDC2, ENSG00000267750, AL137224.1, AQP4-AS1, ENSG00000277830, MYOT, CEACAM19, MTFR2, AC073842.1, CHCHD6, PCMTD1, AC135166.1, TXNRD2, CDH23, SNORD114-28, MORN3, LIMD2, RPL21P2, MTNR1A, RNF208, NCOA6, ENSG00000274322, ETFRF1, PPP1R16B,
ENSG00000223508, CREG2, ENSG00000235021, MIOS, POGLUT1, ENSG00000232445, VAV2, THNSL1, ENSG00000267333, KLKB1, LINC01366, ENSG00000263370, OTULINL, NYAP1, RPL23AP85, CCL24, C9, FUCA2, SGCE, ZNF503, IGDCC4, CHD6, ENSG00000278388, DMP1, ADNP2,
AL023881.1, OLFML2A, PDXDC2P-NPIPB14P, GS1-24F4.2, INCA1, LOC105369728, IL12A, SLC25A44, SHMT1, SAMD13, GLRX2, LRRC59, STXBP3, PPFIA4, ZNF480, AC016027.1, UAP1, TSKU-AS1, FMNL3, ZNF596, FAM120AOS, EIF1AX, CRTC1, GJA3, MIR9-1HG,
PFKFB4, GSG1, VIT, DPCD, TAF5L, DYNLL2, CSNK1D, AF131216.4, UNKL, LINC01149, RPS10-NUDT3, ENSG00000240535, CTIF, MYOZ2, SSR2, FKBP2, CNST, NCOR2, LOC101929494, TLL1, IFI6, MEPCE, SLC38A6, MBOAT2, SRPX,
CAPZB, KATNBL1, MYO1D, ENSG00000258851, NRG1, RN7SL335P, LINC02236, FOXJ1, AKIP1, SLC39A8, SLC26A11, PNPLA6, TSG101, TOGARAM2, ARGLU1, MARVELD1, VPS37C, ZMAT5, RNU6ATAC32P, SPRYD7, SERPINA12, E2F5, ENSG00000268790, AC005625.1, MAP3K12,
LINC03126, ENSG00000225226, ACE, LINC00958, MIGA2, MIR6790, COX6C, ARHGAP29, ETFRF1P1, LDLRAD3, LOC124900362, RNU6-775P, HAP1, OLFM2, DOP1B, COG2, AC243585.2, UHRF2, TDP2, NPTX2, GALNT5, AC100793.2, MOXD1, LINC00467, GALNT3,
LRRC17, OR2W1-AS1, DCLK1, LINC01586, FECH, SH3GL1, ST6GALNAC4P1, AC003988.1, SPEF2, GALNT12, ALG10B, ZC2HC1C, LOC124901051, DLL4, CPVL-AS2, RPL28, AP000769.2, TTC39B, ARMC6, MIR4790, HEG1, CHRNA1, PNMA2, INSIG1-DT, AC078889.1,
ENSG00000214659, AC012560.1, PCSK9, WIZ, CORO2B, CCR7, APTR, ENSG00000263627, NECTIN2P1, COMMD7, KLLN, MAZ, DHX57, SPATA31F3, ARL14EPL, ZNF383, CETN3-AS1, ZCCHC24, NIPA1, AC068944.1, PMM1, ACTG1P25, PCDH10, AL049597.2, EFHD1,
MRPL42P6, EEF1E1, RN7SL382P, FBXL3, ENSG00000259459, OLFML2B, BBIP1, RALGAPB, WDR59, BRF2, XYLT2, PLPBP, NR3C2, UGT2B4, NANOS3, UBA52, C2CD3, ASPG, METTL8, KLHL11, FBXO15, VPS52, RFWD3, HNMT, SCNN1A,
PRR14, LPCAT4, ENSG00000205794, HMMR, RNF166, SIX2, CTSD, PLA2G10P1, ENSG00000271741, LARP1B, MACROH2A1, SLC45A1, SKA3, RNU1-18P, CSTF2, WASH3P, PLEKHA8P1, ENSG00000280241, TC2N, ENSG00000230157, COX15, PIGC, ADGRB2, MITD1, SLC2A10,
RIDAP2, LOC100506474, SLC38A9, ACTA2, COA7, IFT27, H3C5P, ALDH18A1, RN7SL1, GATA6-AS1, VPS39, ZDHHC8BP, SLC2A4RG, RBSN, SORL1, H2AC7, PIGH, ARHGAP12, TOMM7, MIDEAS-AS1, ENSG00000267121, SLC2A2, ENSG00000271621, AK8, FARS2,
SERPINB11, RBM15-AS1, POP1, HEATR5A-DT, NIBAN1, ALG10, MYO15A, RAP1GAP2, DIP2A, MRPS18A, OTULIN, ALG11, BICRA-AS2, ENSG00000259372, AC090607.5, PCDHB10, CLDN1, GLT8D1, MRPL39, DICER1-AS1, AMPD2, CACFD1, ENSG00000258117, IAH1, LINC02783,
COPG1, UBA3, CBX1, TFPT, FANCA, CDC14A, RPH3AL, SEPHS2, STX5-DT, TRAV13-1, PATL1-DT, OTOR, AP001412.1, AP001267.1, FBXO44, WWC2, CTSL, ZFP91, AC006504.7, AMN1-AS1, ENSG00000236323, RPL36P8, LINC00857, GTF3C4, GALNT2,
RNU6-919P, ZNF579, FGFR4, CACNA2D1, RNF157, CBX7, HSPA2-AS1, SLC16A13, FGD3, LZTS2, ACSL6, DOK4, RNU6-220P, MYO3B, RBP7, LLGL1, MORF4L2, ZBTB11-AS1, PHACTR2, METTL15, ENSG00000216621, AC068413.1, NLGN2, DENND5B-AS1, LRIG1,
DDC-AS1, NPDC1, AEN, STUB1-DT, TGFB1, C2orf69, KLK7, CLASP1, CKLF-CMTM1, ABCC4, ANKRD42, AC092687.2, ARX, PAQR5-DT, RNU6-730P, HLTF, SIDT2, ARL6IP1, SMDT1, AC001226.1, HGF, NRDE2, MC1R, KBTBD11-OT1, ENSG00000224322,
GNE, OPN3, ZNF738, ZNF211, EMC2, NT5C3B, ENSG00000202344, ATP6V1G1P5, CNOT10, P2RX4, BAD, AKR1B15, TLCD4-RWDD3, MGAT3, ENSG00000253227, PKD1L3, RNA5SP283, PDCD10, ISCU, RARA, AC108727.2, CFAP96, ENSG00000266373, MSANTD4, AP005137.2,
ZBTB18, NUMBL, OAZ3, JADE2, ENSG00000213310, COL15A1, ITPKB, ASCC1, BRMS1L, ENSG00000257921, TBC1D3P7, TLE1-DT, AC093424.1, ENSG00000225170, KIF23, RNU1-6P, CD99L2, MBNL2, LINC01260, SLC39A4, SNX25, ENSG00000259461, ENSG00000250828, PITPNA, LMCD1,
LOC100505774, LOC102724087, ANKK1, RASSF1-AS1, MAP3K9, TSEN2, ENSG00000213209, ANLN, ENSG00000252352, PPOX, RRP9, GHRHR, AC008760.2, SNCG, ENSG00000250666, ENSG00000234076, ZNF696, BCL2L11, SEC31B, KLHL30, CGGBP1, LOC100507053, ENSG00000271002, AIRIM, ENSG00000246250,
NFASC, DIO1, TSPEAR-AS1, EEIG2, SUCLG2-DT, SOBP, TNFSF10, UHRF1, AC034223.1, HSD17B7, ENSG00000206120, KNDC1, MAPKAPK5-AS1, CDRT15P3, BRINP3, HFM1, AL137856.1, DENND10, LOC101927344, SLC25A19, AL359693.1, LRFN4, STARD3NL, PXN, LINC02844,
SYT8, PROSER2-AS1, IDH2, ELANE, NOL3, MMP3, AL356019.1, LARP4B, LPAR2, TEX36-AS1, HEATR1, ENSG00000275944, SDR16C5, TMEM242, LINC01742, OAF, DYRK3, ENSG00000254860, AC026458.2, ZNF833P, RABL3, AGPAT4, OPA3, FAM86C1P, RNY4,
RNU2-23P, AC108134.2, PPP4R4, CFAP58, LOC107986178, MEX3B, EPCAM, ENSG00000264093, FGFR2, SAMD5, ZFYVE1, TIMMDC1, FUBP1, KIAA2013, MTCYBP42, LINC02154, INTS14, ETNK1-DT, WAC, PITPNM2, FAM50A, BLVRA, COX6CP5, SLC10A7, ENSG00000253549,
SUN1, AGAP2-AS1, NRAS, MIR6825, CSPG4P13, CRAT37, IL36RN, DDOST, EEFSEC, ENSG00000253049, ENSG00000263307, ENSG00000245958, YAP1-DT, TUBD1, RPS17, AC020910.5, ENSG00000246982, TMEM17, ZRANB2, ENSG00000279805, PHTF1, EIF2S3P1, PLEKHG1, RSF1, IL12B,
AC103564.1, RPLP0, MTCL1, MAP7D2, HPS1, ARSK, GUCY2GP, MAPK8IP2, EOGT, LPAR5, PER1, ABCA2, CTSH, PLK3, AL034374.1, LOC105372295, RNA5SP119, SPATA20, SLC25A48, C16orf95, DCXR, RGSL1, ENSG00000253172, ENSG00000244541, ZNF816-ZNF321P,
BAIAP3, RPSAP25, ACD, ENSG00000255401, ENSG00000250634, CSNK1G1, GPR149, GALM, ENSG00000244381, ZNF703, LY6H, HSD17B3-AS1, FBXO45, ENSG00000164053, ZNF669, VBP1, SNORD114-29, ENSG00000253760, PDGFRA, PRPSAP1, DCTN5, RNA5SP38, S1PR4, FAM86JP, MT-RNR1,
ZNF774, TSC2, METTL16, FANCI, LINC01844, ADNP, SNORD113-3, ODAD2, EIF4B, CCT3, ST6GALNAC3, AP001596.1, ELL2P2, ENSG00000278333, AC092718.5, EMC3, RNF216, ENSG00000225360, U2AF2, HAPLN2, RNU4-15P, HNRNPA0, HNF1B, MRNIP, RPL36AP23,
SYNE4, POLG-DT, TBPL1, PDE7A, CTNNAL1, CACNA1H, PEX19, MKRN3, ENSG00000269706, AL135910.1, CCDC80, GLMP, WWC1, SP3, RPS4XP15, ENSG00000217041, AFTPH, RAB43, TNS2, PACSIN2, GNPNAT1, SLC25A45, CHIT1, POU6F1, BICD1,
C6orf58, VGLL3, ENSG00000269921, CASP9, IKBKB-DT, SLC35E3, RHOD, ZNF276, HSD11B1L, TENT5A, ENSG00000283299, TPRN, RHOJ, H2AZ2, LINC01255, BTBD9, ENSG00000251492, SIVA1, CRYGD, RASSF3, INPP5B, EIF3J, STMP1, LARP7, AC026202.2,
RAB7B, NUDT15, ENSG00000256155, ZSCAN31, LINC01392, ANKRD16, DCUN1D2, ELOCP18, CARD6, AL133163.3, ATF1, ATP1B3, CPAP, CDKN1B, MRPS9-AS2, SLC60A1, LIG4, NATD1, THAP7, ZNF777, SPTAN1, SERPINE2, RND2, SFR1, CLSPN,
PAG1, LINC02318, BMPER, ATP6V0D2, LINC02480, IFT38, ENSG00000230185, KANSL1-AS1, DNAJC3, ENSG00000250913, H2AC4, TRIM13, TRIM62, ENSG00000234967, LETM2, ECHDC2, NEK10, MED28-DT, RNF31, AL137009.1, RIF1, TOM1, OSTC, AC007849.1, CRELD1,
MVB12A, CAPG, ENSG00000251604, PRPF3, ENSG00000249494, MIR3189, ENSG00000277056, SLC37A1, ZNF385C, AMPD3, ALG2, NAA35, GRTP1, AKAP13, FBXL19-AS1, MIR5695, HEATR3, AC244034.2, IRGM, PPHLN1, ATP13A4, PYGO2, MIR5188, KIF6, KIAA1143,
UBE2B, ITGA3, POLR3D, ENSG00000237193, LINC02174, TTK, ATP5MF, PIP4K2C, LINC00881, ZDHHC20, ACP1, MATCAP2, SLC35F6, ATP6V0B, PPIA, CPD, ITGB3, TNIK, AHCYL2, RILP, ENSG00000271115, HIGD1A, PPM1M, EDNRA, PTPA,
EPG5, SZRD1, ACSL1, RNGTT, LINC01098, DAAM1, PNMA1, ENSG00000233203, CACUL1, PAX6, LYPD3, RNA5SP85, RTL10, SLC35G1, RARS2, MAOB, SQSTM1, RPL21P25, ENSG00000278953, ITPK1, TPP2, TMEM256, UMPS, HNRNPUL2-BSCL2, IRF9,
C4orf51, SLC6A12-AS1, ELP5, BMF, LINC00863, GRPEL1, CSRNP1, NDUFB7, RDX, BBS7-DT, SGTB, HERPUD2-AS1, SERPINA1, SRSF2, RTKN2, NUP98, RPS6KB1, GMDS, SNX12, ENSG00000260018, GLYR1, EMX1, SOSTDC1, ENSG00000234685, KIF26A,
RRP1, TDP1, DCHS2, MT-TI, SMTN, FOXK2, ANKRD26, ENSG00000279450, LRP12, AC007950.2, DLG5, TYW5, TUBA1A, PAGR1, FYRD1, SLC7A8, PIGT, ILF3, LMX1B, BCDIN3D, CRHBP, MIR130AHG, NABP1, ENSG00000236307, GPS2,
AC007686.3, FAM41C, IRAG1, ANKRD12, METTL9, ENSG00000183055, CCDC86, LOC124904812, PRRT2, TEAD1, ARIH2OS, SLC12A4, TMEM126A, SAPCD2, AL645939.4, DFFB, NKAIN1, GEMIN5, MTCO2P16, WDR7, AL109945.1, TBC1D23, GCNT2P1, KLK10, CHCHD1,
RFK, ZNF622, AL360182.2, DTNB, RNU6-796P, AL450426.1, AP3M2, SLC35B1, AC005523.1, ZNF329, CHMP4A, AREL1, MAN1A2, TIMM10, MAPK14, YKT6, EMSY-DT, LINC02981, ATP5MJ, FMR1, ACTR3C, RRN3, ENSG00000283179, ALG1L2, PNKP,
GYS1, ZC3HAV1L, CD164L2, BECN1, SBNO2, ZNF695, SMAD5, MCM8-AS1, AC104777.1, PI15, LRP2BP, ENSG00000168852, LINC01639, TPP1, LINC00473, ENSG00000270177, DYNLRB1, LOC105369908, ENSG00000241353, AC007405.2, GET4, ABHD16A, CCNA2, PHKB, VGF,
P2RX7, RER1, NUDT8, CHD8, AC108482.1, CMBL, SLC23A2, DNAH14, GFPT2, ENSG00000283332, OBI1, MPZL2, RAB3C, PRRT4, GPM6A, INTS15, RNU6-104P, NUDC, PHETA1, RPPH1-2P, ENSG00000279994, LINC01482, CHRNB1, ANO9, LAMP3,
NDUFA5, CDH22, ENSG00000269514, DUSP1, CARD18, BTAF1, AL691432.2, GPER1, METTL2A, EIF2A, LCE1E, TCAIM, AC022929.1, GARIN1B, SPOCK1, ENSG00000279983, DRG2, RNF25, NRXN1-DT, DHFR, DNAJB9, KDM4D, TLE6, ENTPD1-AS1, AL109811.4,
REEP4, AL162582.1, AJ009632.2, ENSG00000239569, BLTP3A, ENSG00000281501, ENSG00000260101, MIR3928, HTR1E, GATAD2B, ZFAND4, ENSG00000250222, COL6A4P1, CBLL1, DMWD, ENSG00000236555, CLOCK, ENSG00000235549, AP5B1, CHTF8, ITIH4, ENSG00000274798, WDR83OS, SLC17A3, ALKBH5,
TEN1, WSB1, MIR1470, CHURC1-FNTB, RYK, ENSG00000279964, PCSK7, SDF4, PCGF1, ENSG00000246263, ENSG00000271040, LINC01410, ZNF441, ACAT2, NHEJ1, FOCAD, PIM3, ATP5PDP3, IFNGR2, ZNF860, RPS3, RPIA, DEAF1, COQ5, HYMAI,
PRDX6, CFAP251, RNF41, PALM, SPATA41, CSDE1, ENSG00000223653, POLR2K, CCDC162P, STRIP2, BX255923.1, RN7SKP190, LOC645266, CRHR1, ARPC4-TTLL3, NCK1, ODAD1, DNAJB14, IFRD2, SPTSSA, RPL34, AP1G2, STAB1, TF, EPRS1,
RPS29, LOC124900414, RPS2P46, ENSG00000214546, TMEM167B-DT, OSBP2, BBS4, TMEM14B-DT, AP3S2, LINC01910, ITPR3, ENSG00000271714, ENSG00000229167, WDR83, SYCE3, EPB41L4B, SYNGR1, RGS16, SLC47A2, KIF23-AS1, DAZAP1, ERRFI1, DNAJC16, LYN, SOX18,
ZNF133, ROM1, PIK3R5, MRPL32, SARNP, PSD3, AC068831.6, DMXL1, HTRA2, BORCS5, RAD9A, MACIR, MIR5093, AC008406.3, ENSG00000257193, PDXDC2P, TNIP2, FAM234A, ASB13, NQO2, ENSG00000250349, CCDC134, AC106052.1, TPX2, ZNF112,
ENSG00000225039, UCK1, ENSG00000279777, H2AJ, KAT5, ENSG00000236407, CPNE2, PCGF5, PTPRU, AC017100.1, NOL10, SCAMP3, RF02164, AC027801.3, TMEM186, OSGEP, CNN1, VCAN, TMEM230, DPYS, TCAP, AC084365.1, SMCHD1, ZCWPW1, NDST4,
SPPL2B, RPAP2, TNKS, HAR1B, AC015878.2, ALKBH6, OTUD6B, DARS1, TSNARE1, PHF14, COQ7, SCD, ATOSB, GHDC, RPS13, ADISSP, RUNDC3B, MOAP1, HOOK2, CCDC74B, PHF1, RNF144A, LOC105371430, MIR3929, VWA5A,
TRIM26BP, MUCL1, LRRC75A, MPV17, TRIM26, ENSG00000236200, TMEM97, QRSL1, EEF1AKMT1, EMC9, RSPH1, ENSG00000182257, EML6, ERCC8, ENSG00000250762, ARF4, STPG2-AS1, ROPN1, LEPR, SBF2-AS1, IER2, TNFAIP2, RSRP1, PDE6D, RPS28P5,
TRIM72, NCF2, CAMK1G, EGFLAM-AS5, ENSG00000261002, ENSG00000231909, EXOC4, ENSG00000270670, GAN, BIVM, VARS1, CDK1, TPCN2, GPR155, UNC5B-AS1, AL353052.1, AUH, BRAT1, MRPS24, FAM187A, GOLM1, NBAS, DUSP8, LOC124900316, NEU1,
AL049651.2, AQP1, DNAJB5-DT, RPUSD2, CYB561, AC025265.3, GRIA4, C6orf141, AXDND1, METTL4, NDC1, CREB3L2, GRHPR, ENSG00000171483, ZNF233, ATP2A1-AS1, LARP4B-DT, GDF5, DNAJB4, SKP2, NEDD1, MT1M, ASXL2, IFNAR2, RPS6KA1,
ENSG00000230658, H4C11, ENSG00000269590, ZBTB48, PABIR2, MIR181A2HG, COL4A6, PRMT5-DT, ENSG00000267395, AC012366.1, HOXA7, OSR1, KNOP1, ENSG00000219757, ATP2A2, CDCA3, SCN1A, PANK1-AS1, STRA6, NCAPD2, LST1, MTFR1L, DAB2, FAM215A, FUCA1,
AC027807.2, UBTFL6, SMAP2, ANAPC11, MED12, LINC03011, KLHL32, ENSG00000276302, MTND4P28, TPRG1L, AL162412.1, ENSG00000276528, RNY4P27, ENSG00000257512, ZNF816, ALOX5, ELP3, ENSG00000258881, ENSG00000196951, ZC3H14, MTR, ENSG00000159216, MIR7155, LOC100421513, PRDM8,
CCL22, AC134682.1, EID2B, MED12L, ADAM18, SLC39A2, ZDHHC7, GSTA3, BOC, ENSG00000166272, M6PR, ZNF85, COG6, FMO5, PURA, STAT4-AS1, SEPTIN9-DT, CKAP2, PTPRC, RCHY1, SPAAR, USP16, RPF2, ABCA3, TMSB15A,
APEX2, AL358790.1, AL162311.3, ELP4, PGAM1P5, ENSG00000275942, GSPT1, ZNF619, MT-TS2, LINC02877, PGBD5, FKBP4, LINC01960, ASPHD1, SYTL2, SEMA4C, ACBD3, XRCC6, CLNS1A, TNPO3, MTDH, LOC124905271, TBX4, CDH26, HLA-DMA,
INSIG2, YARS1, ENSG00000205361, ZNF566-AS1, LRRN4, NRXN1, MIR548AL, ING2-DT, ZXDA, ENSG00000225422, ENSG00000243085, ENSG00000279673, HLA-B, ENSG00000250061, USP28, FBXO41, SHLD3, ZWINT, CASP7, AKIRIN2, RNU5A-7P, RANBP3L, MIR337, ZCCHC10, MYPOP,
ZNF628, SPTBN4, DNM1L, MTX3, KLK8, ASB2, BSDC1, MED22, KLRG2, DRC3, ADGRG1, MRM2, ENSG00000215154, PDIA6, ZNF705A, FUBP3, TMOD2, ENSG00000279742, ENSG00000279790, COL17A1, CDC14B, MTCP1, RPL13, ENSG00000267261, EED,
SEC61A2, MTREX, ENSG00000269307, OR2U1P, POU3F1, MATN2, KRT40, DNAH7, DMAC2, CFAP263, MAGOHB, CLCN4, ENSG00000271200, ZBED5-AS1, DERA, ESYT2, SURF4, BRDT, MAP3K8, MT-TD, TSN, PLEKHO1, PARP3, RPL21P33, ECT2,
ENSG00000279302, C2CD4C, LOC124900305, ANAPC2, DUT, ENSG00000225675, MAML3, ZNF23, PTGR1, PPIL4, TMEM131, ENSG00000255951, PUDP, POLD1, CCND2, MEST, RPS24, AC112907.1, MGST3, ZNF519, ENSG00000283321, NFE2L2, ENSG00000183308, SRP19, AP1AR
